Organism: Homo sapiens
Source: ChEA3, ARCHS4 co-expression library
Content: the 300 genes whose expression follows the factor's most closely across public RNA-seq samples

Co-expressed genes (300):
HES6, ZBTB18, GADD45G, SEMA7A, CDK5R1, CKBP1, PIK3R6, TNFRSF13B, CACNG7, ZBTB32, IKZF2, SEPTIN3, MGAT3, NSG2, EBI3, ANKRD33B, FNBP1, FCER2, ADCY1, MPPED1, ELAVL3, MEF2C, MAPT, BASP1, IRF4,
ANK2, OLFM1, NRXN2, TRIM2, YWHAG, PTPRD, MFSD2A, ATP6V1G2, RCOR2, CCDC85A, CADM2, FAM131B, PABPC1P5, CD70, SLC8A2, SNAP91, MKNK2, PRDM12, GPR15, POU3F2, KIF5C, NCAM1, IGKV3D-31, RUFY3, POU3F3,
MDGA1, PLXNA4, LRCH2, TAGLN3, MYT1L, CADM3, CD80, RAB6B, B3GAT1, SATB2, EMX1, MAP2, TCF4, NPTXR, MAP6, NELFB, OR1M4P, CHL1, PPFIA2, NYAP1, TNFRSF8, KIF21B, ZC3H12C, GNAO1, DCLK1,
KIAA0408, CAP1, IGKV3-15, CD22, LY75, HIC1, SBK1, RPL34P17, OR7E154P, PAK5, ILDR2, DPYSL4, NDRG4, TMEM151B, AICDA, NHLH2, FUT9, CBLN3, RFTN1, EPHA5, KIF3C, SV2A, AUTS2, PPP1R16B, RPL17P1,
STMN4, C20orf204, MAP1B, SCN1A, SCAMP5, DNAJB2, SOX11, BRSK2, GRIA1, STOX2, STXBP1, PEX5L, RPS27P22, FOXG1, SREBF2, ZIC1, RPL7P55, NWD2, GABRA6, RPS27P27, DTX3, GDI1, CBLN1, NMNAT2, PTK2B,
POU2AF1, CCL22, PRR35, CLIP2, CLVS2, GABRD, SMG9, CEP170, MATCAP1, CCDC88A, DOCK3, GRIN2B, RBFOX1, SCN2A, CELF3, DLG4, PLPPR3, RAB3A, ZNF318, ADAM22, RIMS3, KIF1B, KIDINS220, TMOD2, NINL,
CACNA1E, ELAVL4, JPH4, KCNQ2, CAMKK2, KALRN, CTNND2, MAGI1, CD79A, CALM3, ATP9A, DPYSL3, PPFIA4, NHLH1, CSRNP3, PRRT2, DUSP4, RUNDC3A, NRN1, BRSK1, KCNQ3, TNFSF9, KCNJ9, TUBA1A, RNF112,
ST8SIA2, NEXMIF, TRIM67, ATP8A2, DAB2IP, KIF5A, UBE2QL1, CADM4, CLEC17A, RPL17P11, CDK14, SPTAN1, CLASP2, TTC3, OR10J8P, KBTBD11, CORO2B, PSD3, STMN2, SLCO5A1, GPM6A, MAPK8IP1, CRMP1, ENO2, RTN1,
PRDM8, ANKRD13B, PLXNA2, KIAA1549L, HPCAL4, CBFA2T2, TAFA1, CNR1, THSD7A, RIMS1, CPLX2, NPTX1, CALN1, AKT3, CNTNAP1, ELMOD1, CLIP3, KIF1A, TUBB2B, MTMR4, LHX2, IRF5, ATP1A3, ADGRL3, ANGPTL6,
GLRA2, SCN3A, LRRC7, STX1B, THRA, NBEA, ARHGAP21, DLG2, ARHGAP33, DCLK2, KCNC1, SLC12A5, ANXA6, MARCKSL1, KCNN1, CAMKV, PAX5, DIRAS2, PIANP, SRCIN1, SCRN1, SUGP2, TNPO2, MYT1, ANK3,
NOVA1, KCNA4, NFKBIE, DIRAS1, PTPRO, CAMK2B, FARSBP1, DNAJC6, FAM168A, STMN1, SYP, NRXN1, UNC13C, MAPK8IP2, FAM171A2, SULT4A1, ATP2B3, CNKSR2, IL21R, SLAIN1, NDFIP1, MTCL3, SYT11, ATP8A1, GNB1,
PPM1L, GPR55, COL9A2, BTN2A2, NTM, ZFPM2, MN1, NKAIN2, DLGAP1, PRSS53, ZBTB41, MCF2L, SMIM13, CLCN4, APC2, SLAMF1, LRRC4B, PGAP1, SLC38A10, CHRNA4, GABBR1, PHYHIP, GALNT17, CD40, SNCB

Transcription factor: BHLHE22 (basic helix-loop-helix family member e22)
